# medial part of the lateral habenular nucleus

Organism: Mus musculus
Source: Enrichr library Allen Brain Atlas
Set type: genes expressed above or below the brain average in a brain structure
Resource: http://www.brain-map.org/

Up-regulated or higher (301):
Abhd13, Adamts3, Agfg1, Agxt2, Akna, Amigo2, Amotl1, Amt, Ankrd23, Ano1, Arsi, Atp11a, Atxn7l1, Avpi1, Axin2, Bpifb4, Brdt, Btnl2, C11ORF88, C15ORF26, C1ORF189, C1qtnf6, C4ORF51, C9ORF117, Ca9,
Cables1, Calb2, Capn13, Carmil1, Casp2, Ccdc28a, Ccl25, Cd63, Cdhr2, Cdhr4, Chrna3, Chrnb3, Chst10, Chst2, Chst7, CLEC18B, Clvs2, Cnmd, Cnn2, Cnst, Cntn4, Col16a1, Col5a3, Cr1l, Crb1,
Creg1, Cspp1, Csrp2, Ctnnb1, Ctnnbip1, Ctsc, CXORF66, Dalrd3, Dcakd, Ddah1, Ddx59, Dennd2b, Dnai4, Dnase1, Dtx3, Dynlrb2, Efhc1, Ehmt2, Elf1, Elfn1, Elmo1, Enkur, Eno4, Epha1, Ero1b,
Fabp7, Fah, Fam181b, Fhad1, Fut7, Fzd7, Gabbr2, Gabra4, Gbx2, Rgs16, Gdpd5, Gli2, Gna13, Gpr139, Gpr151, Gpr153, Gpr179, Gpr4, Gprin2, Grem1, Grid2ip, Grik4, Grin2d, Grk5, Gsc2,
Gss, Gstm2, H4c16, Hdac8, Hjv, Hnrnph3, Hp, Htatsf1, Id4, Idh2, Igsf5, Il17re, Inmt, Inpp4b, Inpp5a, Insl6, Ints3, Iqub, Irag1, Irx2, Itch, Jup, Kbtbd12, Kcnh8, Kctd8,
Kif13a, Kiss1r, Kitl, Klk14, Klrb1, Krt71, Lama5, Lamc3, Lbh, Lef1, Lefty2, LHFP, Lhfpl2, LOC102288414, LOC730159, Lrp1b, Lrrc3b, Lrrc46, Ly6g6c, Lyrm4, Maoa, Maob, Map3k6, Mcm3, Mcub,
Mgat4c, Minar1, Mitf, Mme, Mmut, Mpi, Mtx2, Musk, Myo1h, Myo7a, Necab3, Nectin2, Nek6, Nek7, Nid1, Nkd1, Nlrp9b, Nos2, Npr1, Nptx2, Nrn1, Nt5c2, Ntng1, Obscn, Odad2,
Ofd1, Oprm1, Or10q1, Or14j1, Id3, Or2ag1, Or4c3, Otx2, Oxnad1, Patz1, Pcdha5, Pcdhgb7, Pcgf5, Pcolce, Pde12, Pigb, Pip5k1b, Pkib, Plekhg1, Pmvk, Pou4f1, Ppil6, Ppm1n, Ppwd1, Prkaa2,
Prkar2a, Prkch, Prkcq, Prokr2, Prox1, Ptpdc1, Ptpn14, Pygl, Ramp3, Rap1b, Rasl11a, Rest, Rgma, Ring1, Ripk4, Rnf133, Robo1, Rora, Rrm2, RSPH3, Rspo3, Rxfp2, Rybp, Samd11, Samd5,
Scgn, Scrn1, Scube1, Scube3, Sdad1, Sema3d, Septin10, Serpinf2, Sh3bp4, Sh3d19, Shisal1, Slc10a2, Slc18a3, Slc25a41, Slc28a1, Slc29a1, SLC35E2B, Slc39a11, Slc7a11, Slitrk6, Sned1, Sntb1, Snx29, Snx31, Spata18,
Spen, Stx3, Stxbp4, Sulf1, Susd2, Syt15, Syt9, Tac2, Tafa4, Tbck, Tbx22, Tcf7l2, Tekt1, Tex2, Tgds, Thsd7a, Timp3, Tlr9, Tm4sf20, Tmem176b, Tmem87b, Tmem89, Tnfaip2, Traf3ip2, Trpm3,
Trpm6, Trpv4, Tspan4, Ttc29, Uap1l1, Vangl1, Vav2, Vav3, Vrk1, Vwa3a, Wbp1, Wdfy1, Wdr38, Wdr91, Wfikkn2, Wif1, Wt1, Xkr9, Zbp1, Zdhhc22, Zfx, Zic1, Zkscan6, Zmym4, ZNF384,
Zpld1

Down-regulated or lower (300):
Abca1 Adam33 Adamtsl5 Adat1 Adcy2 Adcy3 Adgrg6 Adgrl2 Adh7 Adrb2 Agtr1a Akap3 Akr1b10 Alg9 AMELY Angptl1 Ankrd49 Ap4b1 Aplf Apoa4 Asgr1 Atpaf1 Bcl7b Best2 Bid
Bmper Brix1 Bub1 C10ORF10 C10ORF76 C15ORF57 C16ORF92 C5ORF22 C6ORF203 C7ORF34 Caln1 Cavin2 Cby3 Ccdc14 Ccdc70 Cckar Cckbr Ccl19 Ccl22 Ccn2 Cd226 Cd302 Cdc42ep1 Cdk5 Cldn10
Clip4 Cmklr1 Cmtm4 Cndp2 Col4a2 Col6a1 Creb3l3 Crispld2 Crybb1 Scp2 Ctf1 CYP4F8 Cyth4 Dcaf10 Dcaf17 Dctd Ddah2 Det1 Dexi Dhrs7c Dlx1 Dlx5 Dnajb12 Gpt Dpf2
Dpysl4 Duoxa1 Dvl2 Eif4enif1 Eif6 Elovl3 Emd Entpd6 Eps15l1 Erbb2 Ercc3 Esrp2 Etv3 Fat1 Fgf20 Fhl5 Foxd3 Gabrp Gad1 Gad2 Galk1 Galnt11 Gba1 Gjd2 Glis2
Gmfb Gnaz Gnb5 Golt1a Gpatch3 Gphn Gpr87 Grhpr Gsta3 Gstm5 Gtf2h2 Hars1 Hes6 Hlcs Hnf1b Htr6 Htra1 Iapp Ifi204 Igf2bp1 Igf2bp2 Igf2bp3 Igsf3 Inhbc Ints7
Jaml Jrk Kash5 Kat2b Kcnc4 Kcnv2 Kif2c Krt7 Lair1 Lcmt1 Lefty1 Leprot Lgals2 Lman1 Lmo2 Lrrtm3 Lsm2 Lsm4 Lysmd2 Mapre1 Mcrip2 Mdfic Med31 Meis2 Metap2
Metrnl Mfsd6l Mmp11 Mrps12 Mrps18b Mrps35 Msrb2 Mtf1 Mtmr9 Muc6 Mypn Naa10 Nck1 Nek2 Nfil3 Nfu1 Npffr2 Nqo2 Nr1i3 Nrap Nsun5 Nt5c1b Nudt21 Odf4 Or51d1
Osbpl6 Otud6b P2rx3 P2ry12 Pah Pcdhb14 Pde4a Pex5 Phactr1 Phtf1 Pipox Pla2g10 Pla2g4a Pllp Plxnd1 Pofut1 Prelid3a Rax Proc Ptgir Pxn Rab30 Rab39a Rab7b Rabep2
Rasgef1c Rbck1 Rcan1 Relb Rerg Rfk Rnf185 Rps13 Rps19 Rps6ka6 Rpusd1 Rrp36 Rtn2 Rundc1 Sbno1 Sbsn Sdf2l1 Sele Sla Septin1 Serpine1 Sfrp1 Sgcd Sgo1 Sh3bp1
Shisa5 Sinhcaf Sirt3 Sirt5 Slc11a2 Slc16a14 Slc16a4 Slc19a2 Slc26a8 Slc28a2 Slc32a1 Slc33a1 Slc35b2 Slc38a7 Slc45a3 Slc9a5 Slco4a1 Sms Snrnp27 Snrpb2 Soat2 Sorcs1 Sost Spata19 Spred3
Ssbp2 Sstr3 Sstr5 Stat5b Stc1 Styxl1 Syap1 Sytl5 Tbl3 Tbrg4 Tbxas1 Tfap2a Tfcp2l1 Tgif1 Thtpa Timd4 Tmc5 Tmeff1 Tmem100 Tmem101 Tmem125 Tmem128 Tmem140 Tmem143 Tmem14c
Tmem150b Tmem218 Tmem39b Tnfrsf12a Trappc1 Trappc2l Trh Trib2 Trim68 Tssc4 TSSK1B Ttl Twf1 Txk Txnl4a Ugp2 Vamp4 Washc1 Wdr18 Wdr62 Ybx2 Zc3hc1 Zfp202 Zg16 ZNF184
